ATF1 (activating transcription factor 1) (part 2 of 4)
Homo sapiens, TFLink, small- and large-scale evidence

Targets, continued:
PACC1, PDIK1L, LDB1, COPZ1, ACSF3, ANKRD63, ESRRA, TBC1D9B, PAPOLA, TMEM242, LMBRD1, B3GALT6, STK35, SFRP4, ADORA3, DNAL4, MEF2A, PAXBP1, PLCG2, C1GALT1C1L, INHBE, C3, TRAF3, DNAJA2, PLBD1,
CENPI, LAMA3, RPL5, OVCA2, FAM171A2, TOR2A, GHRL, RHEBL1, ITIH3, TICRR, UBE3A, SDK1, HSPG2, RNFT2, C11orf21, ERMARD, MXD3, MED21, RBCK1, KRABD2, TRIOBP, MCU, AKAP11, GUCY1A2, NFAT5,
SLC22A5, PHTF2, BAG3, PIGY, ATP13A2, RNF130, TCEA1, ECE2, SCYL3, PCP4, LZTR1, SMC2, BMS1, LIMS2, ZRSR2, CDNF, R3HDM1, HMGN1, RBM48, ELAPOR2, UBA7, KRT10, TAS2R14, PITPNB, GRM2,
NFIL3, CAVIN2, BHLHA9, EBI3, FNDC4, HAUS4, SMC4, CAMK2N2, PTGER1, ARPC4, PAQR9, ZNF653, RPS6KC1, BIRC7, TNFRSF1A, SMAD3, MAPRE3, AEN, KCTD15, CFAP20, KISS1R, GLRX, CCDC157, BMPR2, BAIAP2,
EFHC2, GPBP1, NUMBL, ZNF334, SAP30, GRM7, NANOS1, MLPH, DLGAP5, PPCS, CERK, THYN1, MEIOSIN, SKIC3, BAG5, TNK1, SLFN13, TTLL10, KRT10-AS1, SEC23A, ZNF408, NUP188, RPS19, WDR11, COL6A5,
MUCL1, BBS2, STK32B, SLC17A1, BCOR, BAIAP2L2, GPAA1, ANGPTL8, LRRC8D, MYCL, SHPRH, GPRC5C, BRWD3, GNAL, SSR2, CERS6, SLC35B3, KLHL21, ATG4D, NIBAN3, ZC3H7A, NDUFS7, PPM1N, KANSL3, ELMOD3,
TMEM150A, RPGRIP1L, ZBTB35, EFCAB7, PRDX1, CDIPT, CBX2, ZBTB10, STK17B, SEC61A1, COMMD2, PNMA8C, VPS25, INVS, ANKRD17, TRMT5, TTC33, TP53RK, SLC4A11, POT1, DIAPH1, TAFA4, TEFM, BEX5, OSBPL11,
CALML4, KLF7, TAF12, YWHAH, GET3, EBF2, ABCC10, EEIG1, CDIN1, FIRRM, UIMC1, FOXA2, SBF1, PPM1J, EP300, PIGP, EPOP, PLEKHA8, PAN3, PEX1, NOVA2, SKAP2, GSDMD, OXSM, HIRIP3,
KDM2B, IBTK, FBXO30, GLIPR1, ANKRD36B, RETREG2, CSNK1G1, ABITRAM, DHRS4L2, UQCRC1, SVIL, DUSP13B, PLEC, BCAS3, CSTF3, ZNF573, BICD1, IGF1R, RABIF, RARS1, SSBP3, NABP2, HOMER3, MEAK7, RNF123,
GGT7, INPP5K, IKBKG, RPL35, FIG4, TMOD1, SEC63, ZFP90, STAP2, MYL5, DZIP3, CAMK2D, NARS1, SLIRP-OT1, FMR1, ZBTB20, ZNG1B, CLP1, JMJD7, TRAM1, CCDC194, WAS, GLTPD2, CYREN, PRNP,
CD2BP2, NR2F2, MAP3K19, TTC6, PATZ1, PRKACB, CTNNA3, STIMATE, ALKBH8, LIMD1, CHKB, AGAP2, CFAP97, VAMP7, ZC2HC1C, FAM229B, SEC16A, EDRF1, LIPT2, GJC2, ACACB, POLA1, TUBB4A, LEPROT, USP30,
SACK1F, MYH14, CCDC152, RASSF3, ZNF597, GPN1, FBXO21, CC2D2B, C7orf25, SP4, MINPP1, PEX13, SYNRG, ACSS1, FGF20, NR4A2, IL6, FHL5, ABHD14A-ACY1, XRN2, EXOC6B, FSTL3, PLPP1, HNRNPUL2, CARMIL2,
ETFB, TEDC1, TMEM106C, SPNS1, MON1B, TRIP13, GPR6, WDR82, ZNF251, ACVR2B, CWC15, RWDD2B, TMEM161B, FBXO2, CXXC1, HNF4A, CIB4, ODR4, FAAH, RNF215, RNF224, SAE1, PPP1R11, KHDC4, EIF4G2,
HERPUD2, COG5, ASF1B, CIB1, HARS1, RPRM, API5, SPOP, COMMD3, CLMB, CTSB, MEF2D, RPEL1, H2AX, ANKMY1, RSBN1L, GORAB, TNIP2, ZNF627, GLUD1, ABCB9, RPL35A, SMARCD2, POMGNT2, UPK2,
MND1, ADIPOR2, NATD1, PSME3IP1, DRC9, MAMDC4, MRPL53, USP36, KIAA0586, FUCA2, KLHL17, JAK1, RPL3L, CTC1, RBM5, C5orf34, AP1M2, NCOA2, TRAV17, DIPK1A, EXOC3L2, KMT5B, NDE1, ARFIP1, KIF25,
ZNF442, SET, GATAD1, DEPDC5, TRAPPC13, N4BP2L1, BDH1, GNL3L, APOL6, ANO3, TRMT112, EIF4E2, ZNF780B, PSKH2, ITGA9, C11orf68, TMEM43, KCNK12, CYB561, CCDC6, TRIM50, THUMPD3, ENTPD7, MEPCE, MRPS15,
PSD3, PAAF1, AK5, UBR3, EIF2B4, TIMM10, TMEM82, TTC7A, SON, STAT5B, TBC1D24, ARL1, MAF, TRIM27, LNX2, PTMS, DGAT1, LZTFL1, MTFP1, SOD2, ACAP2, NSUN4, SEPTIN11, EFNB2, CRPPA,
TEX11, CPSF3, CHP1, EAPP, PIF1, NUP153, AEBP2, MOAP1, C6orf52, KREMEN1, GTF2F2, TRIM21, DPH6, TBL2, SIK3, HSPB1, SEC61B, ZC3H12D, PARP6, MESD, PPIE, PDAP1, ANAPC1, MPDZ, MIMS1,
SMNDC1, PPTC7, YWHAE, FABP1, ZNF512B, NDUFB5, ACBD5, CHCHD10, TTYH2, PGAM5, KRABD1, MCRIP2, POU6F2, GOT2, RBM22, LSM14B, RAP2B, ZNF699, CENPP, CALHM5, SLC22A23, VWA8, MC3R, GFOD2, XPO6,
CEBPZ, ZNF446, ZNF219, LSM10, RASSF5, RNF213, HSDL2, CHKB-CPT1B, ACKR3, DDX51, IYD, TMEM221, ABCA3, MAP2K7, SFSWAP, AZI2, ZNF320, CIAO3, PRKCI, ZNF384, ZNF766, B4GALNT1, CSE1L, TIGD4, DERPC,
LETMD1, IL9R, SPAST, ABHD5, TSPAN31, UBAP2L, CD55, LYAR, LCA5L, CLPP, CENPU, CDK19, HRC, NYNRIN, TRAPPC4, UBOX5, EPRS1, SPICE1, ARFGAP2, RASAL1, PNMA1, QTMAN, BCR, ZNF396, SCFD2,
CLUL1, FMR1NB, POLR2G, GALNTL5, XBP1, RFPL4B, MAST2, LTF, LY96, CELSR1, CNKSR3, SLC2A1, CCDC8, TPRKB, TMEM204, CTSD, CLASRP, LEPROTL1, OSGEP, PRSS51, BNIP3L, WASL, PDZD7, KCNQ5, GSK3B,
METTL15, TPT1, CCDC90B, SELENBP1, ZNF559, SERINC3, ZCCHC9, AP3M2, ZNF497, SCN4A, LIN52, WNT9B, MAPK14, NCR2, CRLS1, BICDL1, ATF1, TMEM100, DOP1B, QRSL1, NOL4L, TOP1, DUSP2, UBE2A, PPP1R2C,
SARDH, FAM219B, INTS4, PCSK6, IREB2, ZNF480, MAP2K3, SART1, CTDNEP1, GFAP, PIGBOS1, CLEC16A, RRP8, ATOSB, DCDC2, SAXO6, TMEM177, RUVBL2, RABEP2, PITPNA, ERGIC1, TDP1, SRI, MADCAM1, LRPAP1,
ARHGAP24, ARL15, COPB2, CSMD1, LARP4, TGS1, AMZ1, HOXA4, PRR19, APOL1, HELB, MED22, TOPORS, CD80, GET4, HERC1, NUP88, DDX52, TMEM184A, SMARCA4, DUSP3, LTN1, ZNF608, PCBP1, PKN2,
ZBTB6, GFOD1, NFKB1, NGFR, DDOST, TAF9B, RCC1, NMU, NUDT16, RPS27A, FABP3, RHOG, ARFGEF2, IFIT1, SP8, CEBPB, SPTLC3, MTCH1, SEL1L, ZNF852, FAF2, CCDC146, DHX38, HS3ST3B1, TSTD2,
PDIA4, INSIG2, PHYHD1, COL20A1, NAA38, RNGTT, KRTAP3-1, ITGA6, DUSP12, ORAI3, COTL1, GCDH, DNAAF10, SLC75A1, IFFO1, GGN, UTP18, RAPGEF6, WDSUB1, HLA-DRB1, C5, CLK2, MDC1, ATG13, TNK2,
IL7, TRAV18, CCDC25, ALYREF, ZC3HC1, UBAP1, GPR21, SPEF2, SMIM38, PEX5, GANC, NDUFAF7, CACFD1, RBBP9, TMEM87B, BROX, VPS54, HP, THBS4, AP5Z1, GTPBP10, PLXNB3, TBC1D19, WDR59, SLC41A2,
ZDHHC6, SNAP23, ZNF232, ZFP2, DHRS13, ST7L, ACTL10, TAF5L, CIITA, CENPX, GATAD2A, HMGXB4, ABCF3, ZNF585B, APOA1, FDX2, SLC67A2, STRADA, PPP2R2A, OGT, SLC22A31, KIF6, MTDH, TMEM248, IFTAP,
NAT8, DUSP21, ZSCAN29, ZNF134, INCA1, FBXW5, RFWD3, MINDY4, KIF13B, CHKA, PIGO, FHL2, TTYH1, NBL1, HIBCH, HERPUD1, SUMF1, CRCP, CDC25C, GIGYF2, SHC2, CCRL2, VSIG8, SERPINA3, PNLIPRP2,
GARRE1, PLA2G4F, TRAV9-2, PDXP, ABHD14B, LIMS1, HAS3, TRPM4, CHERP, PRRC2A, TMEM243, L3MBTL3, UMAD1, MGAT5, SDHAF4, ITGA1, CPNE6, UBL7, MRNIP, NXF1, BMERB1, ACE2, FNTB, PPP2CA, GABPB2,
NHP2, CHRNE, TMSB4X, NFIA, NLRP6, HCST, UBC, HPR, DHX32, KDM4D, CCSAP, CPSF2, POLR3GL, RAB26, WSB1, NSRP1, LETM1, ARL6IP6, KIF3C, RPL31, KBTBD4, TNFRSF18, ANKRD24, SMIM12, PRKCE,
CAPN2, RFC3, CCNF, BAK1, PIGA, PPFIBP2, CPSF1, METTL25B, VPS4B, DMTN, IER5, FER, BTG1, PLCL2, MOB1B, PPARGC1B, LRRTM3, HEATR5A, TDRD3, NPTXR, VPS52, APBB3, SERPINB9, FCSK, COXFA4,
NEDD4, FAM185A, SEPTIN2, PURB, KCNH3, OTOS, H2AC12, ZNF628, LHX4, ZNF619, TMEM97, SMPD1, ZNF620, DDX24, MAGEF1, ERP44, KIAA1586, IMPDH2, EED, GAR1, GMFB, BCCIP, GNA12, TOX4, TLDC2,
MDM4, EPB41L4A, SLC67A1-AS, ZIC2, SCN8A, SMARCAD1, IL11, CASC3, TLCD5, MAFG, RFFL, NPHP1, GPR148, TMEM245, ZBTB49, PSMD14, ZRANB2, ENKD1, MYC, ORC5, RAB33B, CIMIP2C, ENOPH1, HMGXB3, LSM7,
SH3RF2, AK1, WDR74, RPN1, RNASE11, PKP4, PDK4, MAP3K11, MAFB, ELAPOR1, LRP2, ANKRD62, ANKRD40, LINC02694, EXOSC9, PARP9, RPL7L1, ACTMAP, H2AZ2, HS1BP3, ZNF527, POLE3, CDK5RAP3, GAS2L1, SLC66A3,
CDKN1B, SPTSSB, CASK, FA2H, BBC3, ARHGAP19, TRNT1, SRR, RBM34, NES, BET1, SLC16A10, AKIP1, SLC6A19, KCNN1, TRAK2, DOHH, CES1, LPCAT3, DCAF8, HEMK1, CEBPA, FAM86C1P, NDUFC2-KCTD14, CCDC127,
ILKAP, MRPL28, PABPC1, SETBP1, ETV3, USP3, STK38L, ANKMY2, RALGPS1, ARMH4, AZU1, AIF1, ARMC1, U2AF1L4, ITPR2, H2BC13, CCDC106, MTIF2, CRYBA2, PIGH, FOLR3, GOLT1B, OPRM1, CLU, VGLL4,
DTX4, RO60, ING2, RRP36, S100A11, KHDRBS3, TSSK3, KIF5C, FAM156A, ANKRD13B, SYNGR2, KRT18, SPRY2, MOV10, DDX39A, ZNF561, ATG9A, PLEKHH3, EME2, CTNNBL1, PCM1, SHROOM1, EHD3, CP, NDUFA1,
CARHSP1, SDC2, LBH, CDC26, HOMEZ, SLC7A11, SMDT1, ACY1, FAM120A, PRMT7, CRYBG3, CFAP126, COPS8, HIVEP1, DDX19B, ADD3, RAD9A, CACNA2D4, FAM162A, PHACTR4, CD53, FGF7, PLD1, TDRP, PLEKHF2,
HLA-DPB1, XAB2, USE1, SH2D3A, NIP7, TMEM64, NUMA1, CADM2, UBE3C, STAM2, CDH22, TAFA5, AKAP3, MRPL22, LTA4H, PTPRS, RNF114, MVB12A, THNSL1, AAAS, ARSL, WRN, RELN, GEN1, AGFG2,
TPGS1, LFNG, TRIM46, STRN4, TOMM5, MLST8, RPS5, NR1D1, DUSP28, AK9, MAN2B1, TIFA, CREB1, KCTD2, GRM8, TFIP11, GDI1, TMEM247, EMC9, APTX, IFRD1, TSC22D2, TEKT3, RECQL5, SELENOH,
LAMA2, CENPS, ACAP3, GMNC, NOL8, TNFAIP6, LIPH, CALB2, CHGB, POU2F3, OSR2, ZBTB42, SUPT3H, SHF, CDK11A, GINS4, GPCPD1, ZNF33B, PGM2, EFHC1, CLTA, ADD1, COMMD9, CSDE1, PEPD,
TTC12, HSP90B1, DBNDD1, TPM3, KCNC4, CDKN2D, EIF3E, GNE, PPP1CA, DCUN1D5, CLINT1, LMO1, OMA1, PEX11B, TSPAN13, PHF1, FAM110A, PHYHIP, ZFHX3, BAZ2B, SPPL3, NCAPD2, CBY1, CHD1, C11orf91,
SMYD2, MAGEA8, MECR, WNT2B, PRELID3A, EPAS1, NSMCE1, CATSPER4, SMPD3, CAPG, ARMC5, BPHL, USP7, WT1, CRIP3, CAMTA2, BLOC1S1, PPP3CB, ZSCAN12, NAA30, NRG2, TRIM2, CCZ1B, SLC71A3P, CHSY1,
KPTN, CMC2, TTC38, RIPOR2, MCMBP, KLHL26, PADI3, UBE2K, DEF6, SLC9C1, KLHL28, FHIP2B, GDE1, PNPLA6, CFAP107, RORA, NDUFA12, SLC22A10, DRD3, HIPK3, SRP72, C2CD5, RCSD1, TMEM14B, RBL2,
CENPH, TRPC1, PCGF3, FOSL2, MMP14, UBTD1, UCN2, ADAMTS14, TTC8, PNPT1, TOMM20L, KLKB1, BCL10, CRELD1, CCDC102A, PTRH2, TFR2, ZSCAN26, IL6R, SCAND3, TARS1, CORO7, TRAPPC2L, FRAT2, C20orf96,
SLC39A8, ABCG2, TMTC4, C1QTNF1, CAB39, NKD1, LRRD1, SNAPIN, PLD6, ZWILCH, ENTPD2, NUP107, BEAN1, CLIP2, PYCR1, ZDHHC13, MAEA, NSMCE3, FZD3, SAP30BP, FBXW2, GSTZ1, PCDHB10, IER2, TWF1,
HEATR4, POC5, GAPVD1, SUGT1, SLCO2A1, PPP1R7, UBXN1, NDUFAF1, MOK, CIRSR, TRIM63, MACROH2A2, AMER1, FKBP10, CPAP, RPAIN, DPYD, MCAT, CEP68, CYB561D2, SLC39A4, ATP10B, MARS2, RPL36AL, IRF2BP1,
FZD2, RBBP6, CAT, BRK1, RPS15A, ZNF517, RPH3AL, TP53BP2, ZDHHC21, DNTTIP2, KIF1B, ASH1L, USP47, SNAPC3, FZD9, TARDBP, DVL3, APOL3, TAF4, PAFAH2, ZNF248, FEN1, THAP1, CHUK, LIN7A,
ACOT8, ANKRD49, FYCO1, GLI1, PCBD2, XKR6, RTF1, TUBB3, POLD4, TCIM, ZNF335, TMEM37, BIK, SLC66A2, ILRUN, BCL2, ZNF350, CHD7, NAPEPLD, SHBG, TMEM205, EIF4H, TBC1D2, HMG20A, UQCRC2,
FOSL1, FAAH2, THAP4, ATAD2B, PSIP1, CMTM6, CNIH3, TMED10, TNFRSF10A, MUC3A, DMGDH, CLK3, LAMTOR2, ONECUT2, SATL1, APOBEC3C, MZT2B, SCPEP1, CITED1, LATS2, C1orf174, SHC4, MROH8, KCNIP2, POLR2M,
DLGAP4, NIPBL, SMPD2, AKR1C3, SPCS1, TSC22D3, WDR90, ERI3, CTF1, DENND4C, GNA13, MAD2L2, IFT70A, SPDL1, ARL6IP5, ZNF333, RXFP4, FXYD5, MRPS18C, MRPL9, SLC35D1, SPATA4, ACADS, CDK5RAP2, NDUFA13,
SNRPE, GARNL3, CKAP5, SUPT16H, NIPSNAP3B, PREX1, CHPF2, IKZF5, HSPB2, CRTAM, CREB5, TMEM185B, SYNJ2BP, PINK1, PARD6A, YKT6, LMNA, DYNLT1, ARL2-SNX15, RAB10, SNX22, MZT1, EIF3G, NDUFAF2, TSC22D1,
TP53, SMIM7, ARHGAP4, EIF3L, UBE2F, APOF, ZNF432, PBRM1, SLC5A11, ANKLE1, KCNK5, GJC3, SSR4, HGD, TBC1D10B, ZNF24, STK11, CDCA2, ZNF322, RSAD1, PSEN1, GALNT7, RREB1, HMX3, ARSB,
ALMS1, CBL, FOXJ3, BRSK1, TTC17, RTF2, NENF, SLC39A11, WDR33, IL17RC, MYLIP, PRKAR2B, RAB3C, TACC1, TM2D2, DPH7, DNAJC30, GLI4, LMLN, COA1, EXOC6, DSCAML1, IGLV1-51, CISD3, WDR86,
YIPF1, ATP6V0A1, TBCEL, MOGAT3, JADE1, FARSA, HNMT, ZNF784, STX6, MAP2K5, TRAIP, LSMEM1, PSPC1, TRIM62, SLC2A14, EGR2, MRPS24, PUS10, TTC9C, CWC22, SH3RF1, AKR1B1, AAR2, ANO8, ADGRA2,
GPR20, RDH13, NR3C1, PNPLA4, CHTF18, PDP1, GPHN, PHKB, SIPA1L1, ZNF106, APH1B, LNPK, TOMM70, CHIT1, FYTTD1, ICE1, AMT, ANKS4B, ZMYM4, CTDSP1, ECI1, NDST2, MID1IP1, POLE2, NLRC5,
TAF10, ZC3H14, CCL8, SLC2A8, RAB7A, MATCAP2, ZBTB26, CLOCK, RETREG3, GNL2, ZNF565, PDE4C, GEM, BNIP3, SLC25A51, NIF3L1, ID2, ARID3A, FXYD4, NDRG2, ZNF616, TMEM150B, TUBA4A, INTS9, TMTC2,
DUS3L, LRRCC1, COP1, ST6GAL1, COX7B, IL10, TEX54, RIOK2, MATK, CRTC1, SRSF5, PPP3CC, FAM171B, CDK4, ATP5F1A, ZNF358, ALG10B, MST1, CCT7, ZSCAN18, SLC25A21, LY86, TMEM102, HELQ, KRABD4,
ZGRF1, RALGPS2, UGDH, PGBD5, IRAK4, MBTD1, VLDLR, MT1A, TMEM170A, SCAF1, KCNN2, MCM10, SIN3B, ZBTB11, RMI2, NONO, C22orf39, NDUFV3, TRPM7, CAND2, LACTB2, DECR2, DONSON, DNAAF3, TET1,
CUL4A, TOGARAM1, FAM3C, ZNF100, CBFA2T3, OR51B5, ARHGEF19, ZNF560, LHB, CSNK1A1, ZMAT5, ACTR1A, LIMK2, KMT2D, SDR39U1, R3HDM2, KCTD6, CDC42EP1, PIP4K2C, PSMC6, STRAP, IPO4, CNTFR, RIGI, SH3PXD2A,
ANKRD31, CDK5, TRAJ6, SCARA3, PPP5C, ZNF282, ARRDC3, MAP2K2, FZD1, SALL1, INSL6, EIF2A, N4BP3, RPS15, ADISSP, ATE1, CLBA1, MYNN, MED28, YPEL4, CFAP65, ITPRIPL1, TRIM25, PER2, KDSR,
CXCL16, KIAA1958, IZUMO4, TRIM31, KCNB1, CFAP119, ECHDC1, DMRTC2, GRB7, ZNF772, CLPSL2, PLAA, PARP10, PSMD7, RPS3A, APOC3, SRGAP2C, MTUS1, ZNF823, SAMD10, DHRSX, METTL9, EYA3, FBXO8, PECR,
FUZ, PRCP, CLCN5, CSRP1, SORBS3, MAP3K14, VCPKMT, KDF1, CCDC144A, EPC1, PLA2G12A, RHOF, C9orf43, IGLV3-12, PTPA, FBXL9P, MRTFB, BRD9, EPO, SLC25A40, SLC36A3, ITSN2, ARHGAP26, SPAG7, HBZ,
ADAM15, MZB1, DEPDC7, PSMC3, TPST2, YBX1, ZNF195, SH2D3C, DUSP10, CSGALNACT1, CEP295NL, CALCRL, NOMO1, ANAPC15, CLPX, MRPL14, C1orf210, ZNF805, ATG7, SNX30, SLC9A5, PSMB8, ARX, SKA2, ODAM,
AGAP3, ISLR2, TULP4, TTPAL, ITGA5, NUDT22, EMC3, ZNF830, ZNF789, CHCHD4, DMXL1, TPCN2, ZNF420, LSM4, RYK, DEFB1, AFF4, RFC2, YIPF5, NAGK, C8orf33, NUDT5, SRSF2, SLC25A32, TINF2,
MCIDAS, RABAC1, FOXL2, ACTR1B, NR4A1, ZNF155, GDPD5, SACK1H, CCDC9, POLR3A, TGFBRAP1, DRAM1, GPHRB, MXD4, EHHADH, UBE2Q2, ZNF579, HADHB, ARFGAP3, EEF2K, TP53INP1, HPS6, PPIL6, APH1A, MPZL3,
GINS2, F5, SLC7A9, TBX21, TTR, SEPTIN6, TXNDC12, DHX37, ZSCAN30, MINK1, PLEKHA4, DRG1, SUDS3, REDIC1, ADAP1, SETD2, PLPBP, ITPA, GNAT2, S100A1, ANKS6, RSL24D1, C20orf203, SCARA5, ZBTB18,
INPP4A, C2orf76, SRSF4, MRGPRF, DOK6, SH3GL3, MORN2, RPS6KL1, CDC14A, GAREM2, ILK, TNFSF13, NECAP1, PYGL, SESTD1, TMEM151A, NAMPT, SLC25A14, GCH1, SEMA3B, CCDC3, FNDC3A, PIK3R4, SLC2A4, DCTN4,
USP27X, PHAX, ARMC10, FBXL6, MRPL46, GNMT, ULK3, FBXW11, MUC5B, CFAP276, TMEM212, ACOT9, KANK1, GRAMD2A, PLPPR3, TOP1MT, METAP2, FAM3A, SCUBE1, C10orf53, SEC23B, LAP3, ETF1, UNC93A, SRCAP,
AGMAT, SLC25A1, ABCA7, PLCXD1, CSNK2A1, YAE1, ITFG2, DTWD1, GMIP, DYNLRB1, H2AC1, ALG9, RAB3GAP1, CDAN1, MTR, NICOL1, LRRC3C, VPS35, ANKRD23, XPC, MGAT5B, HSPBP1, DRC3, GPN2, POFUT2,
PARG, CCDC85B, ATP10D, ARPC2, CYP11B1, AFAP1L1, ARRDC2, ENGASE, YWHAZ, MSX1, CETN2, RPS7, ATG12, PPEF1, IMMP2L, UGT8, ZNF222, COX5B, STK40, ZNF487, ARRB1, AOC1, ZNF394, EIF3I, KDM5B,
KIF7, PLA2G4D, POMP, NF1, MLF2, ZNF543, FBXO34, COX14, ZNF777, ADPRM, CPNE8, NMRAL1, DCBLD1, KCND1, CCDC110, SUCNR1, PSMD13, SLCO1B3, WDR25, SELL, ZNF567, CALCOCO2, TVP23C, ELMO1, MEAF6,
LYSET, NAA25, C2, ZBED3, DOLK, BAHCC1, LANCL2, CCND2, CCDC43, CDC42SE1, SLFN12L, VPS35L, RNF32, ZNF239, CEP164, DNAJB5, GTF2A2, LRP6, ZNF525, GRN, IVNS1ABP, VWCE, HACD3, CLIC1, NOS3,
SUZ12, ZNF606, HFM1, BRAT1, GGA2, QKI, TMEM65, EREG, TIGD7, HIF1AN, LPCAT1, ZNF460, JAG1, OCRL, GIPC2, TAX1BP3, RPL29, CREG1, ACOX3, TRBV6-1, PIGS, RTN2, TUBB8, ACP1, MEST,
ABHD17A, RLIM, PRDX6, TMEM230, ACTL6A, GEMIN8, PML, SFR1, TLR1, ARL14EP, DNAJC4, ARMC8, JMY, NCK1, RPL6, SHKBP1, ARHGAP21, FUT4, LPP, FAM117A, S100A4, HAS1, KRIT1, DERL1, LSS,
PITX1, ASRGL1, EPB42, BLTP2, MAFA, GTF3C1, ORC2, C1QL4, PRXL2A, PPP1R3G, ZDHHC14, ENHO, KATNIP, SELENOS, PRR4, ABCC6, UBTF, IGLV3-21, ADPGK, HPRT1, CYP2U1, RAB34, UBXN4, C8orf82, SMAD7,
LRP1B, ZNF692, ZFP69, PFDN1, FAM120AOS, HOXC13, FBL, PTGR3, TMC1, SEMA7A, TXNDC11, H1-0, C2CD2, TCTA, ANO7, TTL, ZSCAN25, TMPRSS9, GDF11, SEC22C, CTSS, CDS2, DDX27, POLR1D, FASTKD3,
STUB1, TIMM8A, NOX5, UNC13A, CEP192, DDX23, ZNF227, CENPE, MCOLN1, PCLO, TBC1D8, UBTD2, L2HGDH, SLC25A53, MT1G, FBXO10, RBM42, CFAP418, ZNF594, PEBP4, GATM, WAC, ZC3H10, CFAP46, WFDC2,
CACNA1G, SMG5, RCOR1, PGAP2, SLC35E3, IGLV6-57, TYW2, PGF, GABRQ, HDAC6, DDX3Y, BCL7B, RIMKLA, AGK, FAIM, PYY, RABGGTB, FAT4, ETV5, CCDC28B, PTPN2, BFSP1, SCAND1, ZNF331, F2RL1,
FAM177B, TRAPPC9, CHD3, AP3B1, PPM1D, C17orf113, TOM1, LGMN, BLTP3A, HES7, PTP4A3, C17orf100, RNF5, DEK, CDK11B, MIPOL1, ENC1, CCDC102B, MTCL1, ARID4A, ARCN1, TSEN34, TIMM21, GAS2L3, ICAM5,
ELF2, LTK, SMO, FANK1, PHF5A, FAM227A, ADHFE1, COIL, LATS1, ARPC5L, SAAL1, PIBF1, RPS12, PECAM1, PLS3, PTPRU, C3orf85, PIK3R2, SERPINB1, IFT81, CDKL4, SPTBN5, YIPF7, AANAT, PSMB1,
CENPS-CORT, CYP46A1, GALNT2, TULP3, PRIM2, TFE3, UTP14A, CENPW, AHDC1, LRRC23, HDAC2, UBR1, TRAF7, TYMS, SRSF8, SIKE1, NCBP2AS2, PRMT2, ISG20L2, CELF1, AP1S3, RUFY2, RGS11, TARBP1, SULF2,
HOXB2, TTC14, NAXD, ATXN7L3, GALNT15, CDR2, C21orf58, ALAD, KDM6B, MTMR14, C1orf21, DFFB, ADM2, BRAF, CCNG2, PLEKHG5, ARHGAP32, KCNH1, KCTD20, RAC2, PSAPL1, RAG2, SPATC1L, NSUN6, SETD1B,
HOMER2, ENPP7, ANK1, GCC1, ZNF678, CHFR, ZNF652, AP1AR, SUGCT, CORO6, MRO, SLC44A3, C9, SPG21, ZNF34, CHMP2B, HIPK1, PRSS23, CEP19, TMEM9B, ANKS1A, MRPL27, SUCO, TCTN2, TONSL,
USP39, MAN1B1, EXD2, HYCC1, FRMD3, PRMT6, CD163L1, MIR1915HG, IL10RA, SUPV3L1, CTDP1, FBF1, SIGIRR, NFKBIZ, PAICS, MYBPHL, SRF, AFMID, WDR77, SELENOK, PRR5-ARHGAP8, HCLS1, BEX4, EVI5L, VPS37B,
UQCC1, NARS2, IGFBP3, RBMX, KRTAP10-5, SPTLC1, EXT1, SLC25A33, FTL, STON2, RSPH3, POGK, MAP4K5, COL9A2, SLC11A1, C5orf15, AHCY, TRIM66, TMEM198, ARL6, PLXNA3, RCHY1, EIF4G1, NELFB, TRBV13,
CFAP263, PLAAT4, MRM1, FOXO6, MICALL1, TRAFD1, PPP1R2, ATP5PO, TMEM11, OCEL1, PNPLA1, CRIP1, PCCB, INTS15, STAT2, PANO1, SCP2, ERBB3, SBK2, BKGD, CNOT6L, CDK5R2, ARL3, KATNAL2, SNRNP35,
RFLNA, TBX1, HK1, PTPN7, C18orf21, DBI, TJAP1, ABCF2, IGSF3, ZNF165, DLEC1, SEMA4C, JMJD1C, AMMECR1L, LHX6, RAB14, FAM168A, TTI2, CSNK1D, ADAMTS17, HDAC8, MAP3K1, PLEKHA2, CWC27, ZNF445,
GPHRA, ADGRF3, SYPL1, DUSP23, SMIM15, THBS3, CDC16, UBXN10, MARCHF9, GSX1, TAF7, SKP2, YPEL2, HSP90AB1, RABEP1, RAC1, SPRYD3, THEM6, CSRNP1, DHRS3, RPL27, HACD1, MANBAL, TXNDC9, PRMT2IP,
FSAF1, SPRED3, KCP, TAGLN2, PRP4K, NDUFA8, SPARC, METRN, HNRNPR, TMEM53, NFRKB, RBM11, EBNA1BP2, ADH6, TEX29, OPA3, FBXL5, ERMAP, TRIM52, IFT88, SDHAF3, NDUFA5, PAGR1, PCNX1, SH2D5,
APPL1, CCDC27, ZBTB7A, SFXN1, GCA, EXO5, RASL10B, AOC3, TNKS, MKNK1, FDX1, SERTAD1, DRD2, MFF, TTLL11, IGHMBP2, ZNF169, TSN, SDK2, DUSP19, PLEKHG6, TMT1A, YY1AP1, FBXO36, ARMCX5,
DYNC2LI1, CDK6, NDUFS8, JRKL, B9D2, USP10, NPW, DRAXIN, BRCA2, BTN2A2, ACBD4, WBP11, PLSCR4, RABL2A, LCAT, ZFP14, TMCC3, SH3BGRL3, STOML1, CCDC28A-AS1, CDK8, TERF1, TOR4A, CARTPT, ITPRIP,
FMNL1, PTTG1IP, GATAD2B, MATR3, WDR54, NADK2, CCL5, BBOF1, RXRB, TMEM219, RBP4, UBA5, TMEM126A, LBHD1, IL27, SOX5, PTGDR2, RHPN2, SYT12, TRAV13-2, CXCL2, MS4A3, MCM4, C15orf40, BRCC3,
NOM1, PMF1, MOGS, RETSAT, PRDM8, SPAG17, C6orf89, SIAE, FAM120C, SLC26A6, RABL2B, GTF2F1, GOLPH3, RFK, STARD4, TRIM67, KIF20A, NUP37, ISCU, SCAF11, HRH3, MAP3K20, ACTN4, LTBP3, C12orf76,
DCAF5, PRPF38B, TMEM256, HMGA2, RNF220, SH3BP5L, PNPLA2, TECR, CNTN2, RPS6KB1, CDC23, PEX10, SDHC, CCDC191, PRPF3, DAXX, ZSCAN23, TSNAX-DISC1, KPNA2, NAA16, DRGX, TIMM17B, RNF103, FBXO44, IFI6,
CNOT10, EML1, MTA2, MYO6, B4GALT2, ZNF714, SNRNP25, DENND1B, KCNK1, RMI1, NACA, UBR4, ALDH5A1, BCL6B, RABGGTA, MTERF2, REN, PSMD12, NKRF, VHL, MBLAC2, ZCCHC12, ACVRL1, KIAA0825, NKX2-1,
TRIM39, ZNF649, SLC5A10, DCAF4, MAP3K7, SH2B1, ASB3, TBC1D4, AKR1B15, NDUFB4, SRSF6, CYP39A1, DEPTOR, SLC60A2, C2orf92, KLHL42, CPZ, OTOA, BRD2, NOP10, EMID1, TEPSIN, CARD9, AP2B1, MARCHF6,
CAPN15, SHOC2, FGFBP2, SLMAP, TAP1, RNF125, CAST, TENM3, CACTIN, IGLV11-55, VEZT, TPCN1, RNF41, PSCA, OPTN, EIF3H, PEX3, LINS1, GXYLT1, PRCC, DAO, CCDC170, SLCO4A1, PAQR7, NAP1L4,
PSMD10, SNX14, ERMN, P2RX1, LASP1, RAB11FIP5, MSL2, FASTKD2, TBC1D2B, UQCRQ, NDUFAF4, GLCCI1, PM20D2, SHB, CLTCL1, JOSD1, NEU1, TBL1XR1, DUS4L, PRSS36, CALM3, NCAPG, PABPC1L, IGLV1-44, RHBG,
TMEM179B, BAZ1A, ATRAID, CCSER2, MAT2B, CEP44, PLP2, RCAN1, MON2, TEX14, SLC17A6, MAB21L3, CAMKK2, GPC2, NCOA5, HAUS3, HDHD2, TK2, YIPF4, ZBTB12, SLC13A3, KDM4B, NVL, DFFA, BLOC1S5,
MORC3, ARHGEF10L, EHMT1, HNRNPA1, PVALEF, DPP8, NIFK, ADGRG7, PSKH1, METTL17, BACH2, NADSYN1, TSPAN14, UBL4A, ZNF592, UBQLN1, NUP98, PGAP1, MOB3C, DTWD2, TIA1, PREB, PEAK3, YAF2, ENG,
SPEF1, CENPBD1P, WDTC1, SLC4A5, THAP6, NCR3LG1, ASS1, USP13, IQGAP2, IGFALS, ZMIZ1, EFCAB5, MAPK1IP1L, ZNF101, ZNF217, NBPF15, IQUB, H4C1, AMACR, ARFGEF1, LEAP2, ZNF548, MAN2A1, SNX25, POM121L2,
ZNF724, HUWE1, GRPEL2, MRPL39, MTX1, REM2, NCLN, RBX1, CARD6, ZNF223, ARHGAP28, CCDC18, SLC4A7, SLC30A9, TXNDC15, NGEF, TANC1, CAPNS1, PDCD6, THTPA, LMNTD2, SARAF, POM121C, PCYT1A, U2AF2,
TPK1, CUL7, GNB5, DPF1, PDF, TGFA, ZNF845, LDAH, R3HCC1, SNIP1, CCS, SRCIN1, PRKCH, ESRP2, C11orf24, MBTPS2, TRIB3, ZNF827, RNPS1, ZSCAN2, ANKRD2, ZNF280C, MICOS10, SLC36A4, AMN,
PACRGL, SPATA7, TCTN1, SLC25A34, SSC4D, IARS2, MFSD1, DEXI, CCDC40, ZNF862, DEGS1, RPA2, KAT6B, ATP1B3, AUNIP, GALNT8, TBC1D31, DERL2, KLHDC4, DSE, PELO, CCDC126, ZNF587B, ALDH1A2, ANKRD50,
LMAN1L, AGA, SLC15A4, TBPL1, LSG1, POLR1H, SERPINA5, MPG, NCBP1, KAZALD1, KANK4, HPS1, ELOVL5, TNNI3K, SLFN5, TEX53, SLC25A6, PDLIM1, PANK1, PCYOX1L, PXT1, PI4K2B, BCAP29, PIK3CB, TDP2,
BICRAL, ERCC5, SWT1, ZNF655, UBXN2A, SUSD3, GPN3, ACSM5, PCDHGA2, TBC1D22B, STAT5A, DSCR4, MYO1B, RPLP2, PCSK1, IFI35, DIXDC1, BBOX1, ZNF621, ZFX, ANKFY1, NUDT4B, NLRP12, ALS2, VILL,
GKAP1, GCAT, RPS4X, DR1, NDUFB11, WTAP, ARMC6, NLRX1, FAHD2B, RCL1, TFB1M, CGRRF1, MISP3, GCNT1, ATPAF2, VAX2, EXPH5, PDGFRL, LAPTM5, U2AF1, INTS2, GAPDHS, C4orf46, CASP3, COMMD5,
RAB17, TOR1AIP1, ANXA11, PCDHB12, SF3A1, PSTK, SMYD5, TET3, KAT7, RUNX1, MT-CYB, KLF11, ZBTB3, AGGF1, NUDT15, OAT, HPCAL4, DEPP1, HMMR, SZT2, TRIM68, FAS, NACC2, CARNMT1, PSD4,
SERPINA11, RAPGEF2, CIC, ZNF142, SEC13, DENND4A, ZNF808, GIPR, UCHL5, CD63, HRAS, TMEM220, CLPTM1, SLC25A27, NOP16, MROH7, DENND2C, PARPBP, AIDA, UGCG, NCBP3, HLA-DRA, ACSL5, TMEM94, ARMC3,
MRPS11, TCEAL5, HSPA12A, GNG13, SLAIN2, JUNB, ZNF708, USO1, SOX30, SPAG4, HACL2, STXBP5, DNAJB12, PRXL2B, PGM1, PGM2L1, IFRD2, DHRS7, COMMD7, NRAS, ARMC7, ERCC6, SP1, CENPK, STXBP2,
ARID5A, HADHA, SYP, DOCK6, OAZ3, CGN, ELAC1, PABIR2, MBP, ZDHHC16, SMIM10L2B, VWC2L, SLC50A1, SGPL1, FLT3LG, NAGPA, LRIG2, ZNF417, COX6A1, NRBF2, FAM32A, UBQLN2, GPBP1L1, CPLX2, ZNF273,
TMBIM1, LMTK1, KANTR, GGPS1, NEK9, DRC12, WWC1, MBD4, TRIM65, ZSCAN20, WEE1, RB1CC1, TSPAN19, CD99, IPO9, RARG, PRR15, MCL1, ZNF19, LLPH, TGFBI, CENPA, KDM5A, DMPK, PCED1B,
CCDC9B, IKZF2, MRPL41, HSPB9, ARFGAP1, ISOC1, CCL20, DCP1B, CCDC59, DNAH2, LOC102724560, CMTM8, DDX25, ARL8B, WDR87, MRPS31, TEX48, ATP5F1E, RACK1, EXT2, SLC33A1, MAGED2, DARS2, SEPTIN10, ZNF362,
APBB1, RYR2, DCTN2, CCDC61, TM9SF3, APOB, CMPK1, MAK, GFY, EIF4G3, PRR29, GP1BB, ATXN2, C1orf105, BCORL1, MAPK12, FICD, PLOD1, TPM4, SF1, TNFRSF10C, NODAL, TAF1D, SERINC5, TMPRSS12,
CST3, PTER, MSRA, CALM2, SMOC1, PPP2R5C, ASH2L, RNF182, RAD18, MTRF1, KDELR3, STUM, SLC29A2, BAP1, H2BC1, UBE2Z, CDC42BPG, GART, NEO1, TENT5C, SRSF1, UBAC2, OSBPL2, F2RL3, DXO,
HKDC1, RARA, CCDC124, DNAAF19, TTLL4, SYT17, DNAJB2, SIVA1, DDX5, RPS28, TCTN3, ARSF, EEA1, NAALADL1, ALDH7A1, TUBA1A, PCDHA10, ZNHIT3, SCN4B, SCARB2, TNPO3, VNN3P, NOMO3, RERG, GABBR1,
ZNF114, NUP62CL, PPP1CB, CTXN2, DNAL1, BSND, IRF2, SPOCK2, SBF2, LAMA5, NPLOC4, MAP2, NT5C, C11orf16, RUFY4, DTL, TUBB, DECR1, CCDC7, TMEM101, LSM8, HSPA4, TPRG1, ZDHHC4, ZNF180,
PEX11G, KRAS, SLC7A6OS, SRBD1, RPAP1, GEMIN6, SORD, TLCD4, PFDN5, SLC48A1, DENND5B, KCNH2, ADAMTS10, BEX1, HSD17B4, GLTP, PRH1, SPMIP10, DHX40, MAB21L4, SP5, TENM4, BHLHE40, THOC6, ZCCHC24,
HERC3, ZNF710, SLC7A8, PCDHB6, MCUB, RNF151, SLC36A1, TMEM258, SCN1B, CYSRT1, SLC25A5, NCOA7, TMEM233, HNRNPH3, NT5C3B, DNA2, INO80B, SART3, ERICH1, MAOA, TMEM187, GTF2H1, C3orf80, GDAP2, DHRS1,
USP33, UGP2, TSC22D4, MMP24OS, SLC6A4, UAP1L1, HNRNPA3, TIMM23B, KIF20B, SLC25A36, TMEM106A, CARM1, DLL4, FBXO48, TMPRSS11B, FERRY3, CEP85L, FUT6, ZNF485, INO80B-WBP1, KEAP1, LRGUK, LOXL3, APIP, VGF,
SAMD4B, YTHDF3, DDX50, SOX2, ZNF726, PRDM11, ACTN3, ZMYND15, EPS15L1, CDK2, UBE4B, CALR3, GRIN3B, CANX, SLBP, PPP1R12A, ARFIP2, ARHGEF40, ZNF83, TEP1, BICD2, TAP2, UCK2, WDFY3, PSMF1,
PLG, AS3MT, DPY30, ZNF668, PDE4A, ETFDH, HILPDA, SLC7A5, TST, CISD1, FAM8A1, TREML1, DNALI1, CREBL2, CBX4, PMAIP1, XPNPEP3, REG4, MTTP, GARIN2, MITD1, CCNE1, KCNF1, PSMC2, MRPL21,
ELAVL1, CAPN8, EXOSC6, MIDN, PDCD2L, CPB2, SCAMP5, PSEN2, EPB41, SCGB1C2, RIT1, BPNT1, GOLGA6L2, ROR2, VSIG10L, RIF1, CCNB1, RPL32, UHMK1, RTRAF, WDR5B, TADA2B, POLD2, DOCK4, GAB1,
SNX19, EZH1, HPD, RAD51B, ATL2, PRSS48, RALY, METTL26, ARID2, CLDN16, SLC44A4, ZNF444, PLPP6, MTHFD1, CLHC1, ADPRHL1, AKAP1, ZNF71, RAPGEF5, GRB10, FOS, RPS6KA1, IRF3, NUDT8, OR8B8,
TTC3, IL19, TAPBPL, SAPCD2, ARL14EPL, RCE1, ARHGAP23, TCEAL8, PPFIA3, EEF1AKMT3, MMP17, PPOX, AFAP1, PRKCB, RAB39A, SPG11, CUL1, RPL10, PHC2, MIXL1, WIPI1, ARMH2, HOXA5, H1-3, EPM2AIP1,
TMEM255A, F10, NCOA6, DGKZ, SRP9, DHDDS, LRRC9, LIAT1, CASD1, PADI4, PSPH, RHOB, IL6ST, CADPS, ACTR3, MEF2B, KIAA0040, COQ8B, ERLEC1, DMAC2, BIN1, SLC35A4, ZFP62, ADCK2, ZSWIM3,
SEMA3D, UNC45A, ARHGAP12, NINJ2, GLS, KATNA1, ANKRD20A3P, FRMD6, RIC8B, SNAPC4, HUS1, SHLD2, ZNF713, OSBPL7, PDCD11, WDR38, TLR5, MAT1A, ST3GAL6, RTTN, ZNF321P, GDPGP1, ERI2, SUB1, BUD31,
CFLAR, RHOJ, HELZ, NRXN2, LTO1, KLC1, NEK3, SH3YL1, ADARB1, FAAP20, BLOC1S4, NLK, SLC25A24, SLC43A2, IL34, NOS1AP, TBKBP1, ACAD9, LSM14A, HIGD2B, BAZ2A, RNF216, TRIT1, EDA2R, BMPR1A,
WWP2, DNM1L, BIN2, WDR7, HAUS2, SLC39A1, ADAM10, EIF1B, PRR36, CELSR2, RECQL4, DBN1, MAPK8IP1, MRPL3, VPS26B, PRRC1, SLC25A52, TMEM38A, ZNF397, ZNF491, PRSS27, TRIAP1, WWP1, GAB2, PLEKHA3
